# beta-catenin-ICAT complex (GO:1990711)

Organism: Mus musculus
Source: miEAA, GO Annotations indirect mature

microRNAs (11):
- mmu-miR-185-5p
- mmu-miR-200a-3p
- mmu-miR-203-5p
- mmu-miR-215-5p
- mmu-miR-24-3p
- mmu-miR-29b-3p
- mmu-miR-324-3p
- mmu-miR-434-3p
- mmu-miR-680
- mmu-miR-690
- mmu-miR-9-5p
